# embryonic heart tube anterior/posterior pattern specification (GO:0035054)

Organism: Rattus norvegicus
Source: miEAA, GO Annotations indirect mature

microRNAs (1):
rno-miR-1-3p
